# negative regulation of signal transduction by p53 class mediator (GO:1901797)

Organism: Homo sapiens
Source: miEAA, GO Annotations indirect mature

microRNAs (301):
hsa-let-7a-3p, hsa-let-7b-3p, hsa-let-7b-5p, hsa-let-7f-1-3p, hsa-let-7f-2-3p, hsa-miR-103a-3p, hsa-miR-106a-5p, hsa-miR-106b-5p, hsa-miR-107, hsa-miR-1185-1-3p, hsa-miR-1185-2-3p, hsa-miR-1185-5p, hsa-miR-1224-5p, hsa-miR-1225-3p, hsa-miR-1228-5p, hsa-miR-1233-3p, hsa-miR-124-3p, hsa-miR-124-5p, hsa-miR-1247-3p, hsa-miR-1252-5p, hsa-miR-1255a, hsa-miR-1255b-2-3p, hsa-miR-1255b-5p, hsa-miR-127-5p, hsa-miR-1270,
hsa-miR-1273h-5p, hsa-miR-1278, hsa-miR-1297, hsa-miR-1304-3p, hsa-miR-1305, hsa-miR-1322, hsa-miR-1324, hsa-miR-133a-3p, hsa-miR-143-3p, hsa-miR-145-5p, hsa-miR-149-3p, hsa-miR-150-5p, hsa-miR-15a-5p, hsa-miR-15b-5p, hsa-miR-16-5p, hsa-miR-17-5p, hsa-miR-181a-5p, hsa-miR-1827, hsa-miR-185-5p, hsa-miR-186-3p, hsa-miR-18b-5p, hsa-miR-192-3p, hsa-miR-195-5p, hsa-miR-200c-5p, hsa-miR-202-3p,
hsa-miR-205-3p, hsa-miR-2052, hsa-miR-208a-3p, hsa-miR-208b-3p, hsa-miR-20a-5p, hsa-miR-20b-5p, hsa-miR-21-5p, hsa-miR-2113, hsa-miR-2115-5p, hsa-miR-216a-5p, hsa-miR-218-5p, hsa-miR-221-3p, hsa-miR-222-3p, hsa-miR-223-3p, hsa-miR-224-3p, hsa-miR-25-3p, hsa-miR-26a-5p, hsa-miR-26b-5p, hsa-miR-29a-3p, hsa-miR-29b-3p, hsa-miR-29c-3p, hsa-miR-300, hsa-miR-302a-3p, hsa-miR-302b-3p, hsa-miR-302c-3p,
hsa-miR-302d-3p, hsa-miR-302e, hsa-miR-302f, hsa-miR-30b-3p, hsa-miR-30b-5p, hsa-miR-30c-5p, hsa-miR-3117-5p, hsa-miR-3119, hsa-miR-3121-5p, hsa-miR-3125, hsa-miR-3145-5p, hsa-miR-3159, hsa-miR-3160-5p, hsa-miR-3190-5p, hsa-miR-32-5p, hsa-miR-330-3p, hsa-miR-335-3p, hsa-miR-335-5p, hsa-miR-339-5p, hsa-miR-340-5p, hsa-miR-3605-5p, hsa-miR-3606-5p, hsa-miR-3609, hsa-miR-3613-3p, hsa-miR-3614-5p,
hsa-miR-3617-5p, hsa-miR-3620-3p, hsa-miR-363-3p, hsa-miR-3658, hsa-miR-3662, hsa-miR-367-3p, hsa-miR-3679-5p, hsa-miR-3689a-3p, hsa-miR-3689b-3p, hsa-miR-3689c, hsa-miR-3692-3p, hsa-miR-371a-5p, hsa-miR-371b-5p, hsa-miR-372-3p, hsa-miR-372-5p, hsa-miR-373-3p, hsa-miR-373-5p, hsa-miR-376c-3p, hsa-miR-377-3p, hsa-miR-381-3p, hsa-miR-3915, hsa-miR-3916, hsa-miR-3926, hsa-miR-3929, hsa-miR-410-3p,
hsa-miR-424-5p, hsa-miR-425-5p, hsa-miR-4266, hsa-miR-4269, hsa-miR-4272, hsa-miR-4282, hsa-miR-4287, hsa-miR-4306, hsa-miR-4307, hsa-miR-432-5p, hsa-miR-4326, hsa-miR-4433a-3p, hsa-miR-4433b-3p, hsa-miR-4455, hsa-miR-4465, hsa-miR-4470, hsa-miR-4486, hsa-miR-4504, hsa-miR-450b-5p, hsa-miR-4514, hsa-miR-4531, hsa-miR-4537, hsa-miR-455-3p, hsa-miR-4635, hsa-miR-4644,
hsa-miR-4649-3p, hsa-miR-4649-5p, hsa-miR-4666a-3p, hsa-miR-4668-3p, hsa-miR-4683, hsa-miR-4685-3p, hsa-miR-4689, hsa-miR-4691-5p, hsa-miR-4692, hsa-miR-4694-3p, hsa-miR-4697-3p, hsa-miR-4698, hsa-miR-4711-3p, hsa-miR-4728-5p, hsa-miR-4729, hsa-miR-4742-5p, hsa-miR-4772-3p, hsa-miR-4776-3p, hsa-miR-4781-3p, hsa-miR-4786-5p, hsa-miR-4789-5p, hsa-miR-4793-3p, hsa-miR-4797-5p, hsa-miR-483-3p, hsa-miR-484,
hsa-miR-496, hsa-miR-497-5p, hsa-miR-498-5p, hsa-miR-499a-5p, hsa-miR-500a-3p, hsa-miR-500a-5p, hsa-miR-501-5p, hsa-miR-5010-3p, hsa-miR-504-5p, hsa-miR-508-5p, hsa-miR-511-3p, hsa-miR-516a-3p, hsa-miR-516b-3p, hsa-miR-5192, hsa-miR-519d-3p, hsa-miR-520a-3p, hsa-miR-520b-3p, hsa-miR-520c-3p, hsa-miR-520d-3p, hsa-miR-520e-3p, hsa-miR-520g-3p, hsa-miR-520h, hsa-miR-522-3p, hsa-miR-526b-3p, hsa-miR-526b-5p,
hsa-miR-541-3p, hsa-miR-542-3p, hsa-miR-543, hsa-miR-548ah-5p, hsa-miR-548at-5p, hsa-miR-548s, hsa-miR-550a-3p, hsa-miR-552-5p, hsa-miR-556-5p, hsa-miR-5580-3p, hsa-miR-561-3p, hsa-miR-5680, hsa-miR-5682, hsa-miR-5696, hsa-miR-571, hsa-miR-579-3p, hsa-miR-590-3p, hsa-miR-605-5p, hsa-miR-6074, hsa-miR-6089, hsa-miR-609, hsa-miR-610, hsa-miR-6126, hsa-miR-6134, hsa-miR-616-5p,
hsa-miR-619-5p, hsa-miR-620, hsa-miR-641, hsa-miR-6499-3p, hsa-miR-6500-3p, hsa-miR-6502-3p, hsa-miR-6504-3p, hsa-miR-6505-5p, hsa-miR-6508-5p, hsa-miR-651-3p, hsa-miR-651-5p, hsa-miR-6512-3p, hsa-miR-6513-3p, hsa-miR-6516-5p, hsa-miR-654-5p, hsa-miR-656-3p, hsa-miR-661, hsa-miR-664b-3p, hsa-miR-6715b-5p, hsa-miR-6720-5p, hsa-miR-6728-3p, hsa-miR-6729-5p, hsa-miR-6736-3p, hsa-miR-6748-5p, hsa-miR-6749-3p,
hsa-miR-6758-3p, hsa-miR-6769a-5p, hsa-miR-6769b-5p, hsa-miR-6772-5p, hsa-miR-6778-3p, hsa-miR-6779-5p, hsa-miR-6780a-5p, hsa-miR-6785-5p, hsa-miR-6787-3p, hsa-miR-6792-3p, hsa-miR-6799-5p, hsa-miR-6808-3p, hsa-miR-6817-3p, hsa-miR-6838-5p, hsa-miR-6849-3p, hsa-miR-6858-5p, hsa-miR-6859-5p, hsa-miR-6864-5p, hsa-miR-6865-3p, hsa-miR-6867-3p, hsa-miR-6871-3p, hsa-miR-6873-3p, hsa-miR-6879-3p, hsa-miR-6883-5p, hsa-miR-6888-5p,
hsa-miR-6890-3p, hsa-miR-7-5p, hsa-miR-7106-5p, hsa-miR-7110-3p, hsa-miR-7113-3p, hsa-miR-7151-3p, hsa-miR-7162-5p, hsa-miR-758-3p, hsa-miR-766-3p, hsa-miR-767-5p, hsa-miR-7703, hsa-miR-7843-3p, hsa-miR-7850-5p, hsa-miR-8055, hsa-miR-8063, hsa-miR-8067, hsa-miR-888-5p, hsa-miR-92a-2-5p, hsa-miR-92a-3p, hsa-miR-92b-3p, hsa-miR-93-5p, hsa-miR-935, hsa-miR-939-3p, hsa-miR-944, hsa-miR-95-5p,
hsa-miR-98-3p
